Organism: Homo sapiens
Source: GTRD 20.06 (part 4 of 9)
Method: at least one ChIP-seq meta-cluster of the factor in the promoter, -1000 to +100 bp from the transcription start site

Bound genes, continued:
ENSG00000244573, ENSG00000244619, ENSG00000244627, ENSG00000244652, ENSG00000244668, ENSG00000244676, ENSG00000244712, ENSG00000244720, ENSG00000244879, ENSG00000245059, ENSG00000245112, ENSG00000245281, ENSG00000245322, ENSG00000245330, ENSG00000245385, ENSG00000245526, ENSG00000245552, ENSG00000245662, ENSG00000245694, ENSG00000245750, ENSG00000245768, ENSG00000245904, ENSG00000245910, ENSG00000245958, ENSG00000245970,
ENSG00000246095, ENSG00000246100, ENSG00000246250, ENSG00000246263, ENSG00000246316, ENSG00000246323, ENSG00000246334, ENSG00000246560, ENSG00000246575, ENSG00000246627, ENSG00000246877, ENSG00000246889, ENSG00000247199, ENSG00000247311, ENSG00000247317, ENSG00000247324, ENSG00000247373, ENSG00000247570, ENSG00000247699, ENSG00000247735, ENSG00000247844, ENSG00000248015, ENSG00000248019, ENSG00000248050, ENSG00000248092,
ENSG00000248101, ENSG00000248121, ENSG00000248126, ENSG00000248145, ENSG00000248161, ENSG00000248170, ENSG00000248227, ENSG00000248235, ENSG00000248275, ENSG00000248286, ENSG00000248334, ENSG00000248337, ENSG00000248457, ENSG00000248471, ENSG00000248503, ENSG00000248511, ENSG00000248515, ENSG00000248538, ENSG00000248569, ENSG00000248578, ENSG00000248587, ENSG00000248626, ENSG00000248651, ENSG00000248652, ENSG00000248668,
ENSG00000248708, ENSG00000248727, ENSG00000248740, ENSG00000248766, ENSG00000248778, ENSG00000248795, ENSG00000248821, ENSG00000248846, ENSG00000248861, ENSG00000248867, ENSG00000248873, ENSG00000248884, ENSG00000248903, ENSG00000248909, ENSG00000248925, ENSG00000248926, ENSG00000248949, ENSG00000248958, ENSG00000248966, ENSG00000248993, ENSG00000248996, ENSG00000249057, ENSG00000249069, ENSG00000249085, ENSG00000249092,
ENSG00000249116, ENSG00000249141, ENSG00000249189, ENSG00000249216, ENSG00000249240, ENSG00000249249, ENSG00000249262, ENSG00000249266, ENSG00000249278, ENSG00000249282, ENSG00000249312, ENSG00000249332, ENSG00000249345, ENSG00000249359, ENSG00000249367, ENSG00000249378, ENSG00000249421, ENSG00000249467, ENSG00000249494, ENSG00000249540, ENSG00000249572, ENSG00000249590, ENSG00000249599, ENSG00000249650, ENSG00000249673,
ENSG00000249679, ENSG00000249727, ENSG00000249738, ENSG00000249740, ENSG00000249743, ENSG00000249746, ENSG00000249755, ENSG00000249771, ENSG00000249773, ENSG00000249776, ENSG00000249819, ENSG00000249829, ENSG00000249834, ENSG00000249846, ENSG00000249852, ENSG00000249898, ENSG00000249967, ENSG00000249985, ENSG00000249996, ENSG00000250027, ENSG00000250039, ENSG00000250061, ENSG00000250082, ENSG00000250099, ENSG00000250105,
ENSG00000250115, ENSG00000250129, ENSG00000250159, ENSG00000250195, ENSG00000250222, ENSG00000250243, ENSG00000250247, ENSG00000250257, ENSG00000250264, ENSG00000250299, ENSG00000250313, ENSG00000250331, ENSG00000250339, ENSG00000250343, ENSG00000250344, ENSG00000250349, ENSG00000250362, ENSG00000250384, ENSG00000250385, ENSG00000250393, ENSG00000250400, ENSG00000250432, ENSG00000250482, ENSG00000250508, ENSG00000250519,
ENSG00000250522, ENSG00000250529, ENSG00000250538, ENSG00000250576, ENSG00000250587, ENSG00000250600, ENSG00000250602, ENSG00000250622, ENSG00000250629, ENSG00000250634, ENSG00000250644, ENSG00000250666, ENSG00000250677, ENSG00000250692, ENSG00000250705, ENSG00000250715, ENSG00000250728, ENSG00000250762, ENSG00000250770, ENSG00000250778, ENSG00000250815, ENSG00000250860, ENSG00000250862, ENSG00000250910, ENSG00000250914,
ENSG00000250929, ENSG00000250938, ENSG00000250961, ENSG00000250966, ENSG00000250999, ENSG00000251003, ENSG00000251015, ENSG00000251079, ENSG00000251118, ENSG00000251131, ENSG00000251151, ENSG00000251161, ENSG00000251215, ENSG00000251249, ENSG00000251273, ENSG00000251276, ENSG00000251279, ENSG00000251298, ENSG00000251301, ENSG00000251322, ENSG00000251342, ENSG00000251357, ENSG00000251396, ENSG00000251431, ENSG00000251445,
ENSG00000251453, ENSG00000251461, ENSG00000251484, ENSG00000251489, ENSG00000251508, ENSG00000251516, ENSG00000251535, ENSG00000251537, ENSG00000251550, ENSG00000251583, ENSG00000251604, ENSG00000251648, ENSG00000251661, ENSG00000251670, ENSG00000251675, ENSG00000251680, ENSG00000251685, ENSG00000251802, ENSG00000252139, ENSG00000252190, ENSG00000252211, ENSG00000252296, ENSG00000252337, ENSG00000252409, ENSG00000252410,
ENSG00000252824, ENSG00000252850, ENSG00000253047, ENSG00000253102, ENSG00000253133, ENSG00000253144, ENSG00000253172, ENSG00000253186, ENSG00000253217, ENSG00000253227, ENSG00000253234, ENSG00000253242, ENSG00000253257, ENSG00000253261, ENSG00000253266, ENSG00000253290, ENSG00000253320, ENSG00000253326, ENSG00000253330, ENSG00000253390, ENSG00000253394, ENSG00000253395, ENSG00000253410, ENSG00000253428, ENSG00000253434,
ENSG00000253445, ENSG00000253455, ENSG00000253477, ENSG00000253528, ENSG00000253535, ENSG00000253549, ENSG00000253552, ENSG00000253553, ENSG00000253563, ENSG00000253582, ENSG00000253603, ENSG00000253605, ENSG00000253615, ENSG00000253618, ENSG00000253633, ENSG00000253660, ENSG00000253666, ENSG00000253669, ENSG00000253677, ENSG00000253688, ENSG00000253695, ENSG00000253702, ENSG00000253720, ENSG00000253721, ENSG00000253771,
ENSG00000253798, ENSG00000253819, ENSG00000253821, ENSG00000253834, ENSG00000253852, ENSG00000253858, ENSG00000253865, ENSG00000253882, ENSG00000253884, ENSG00000253893, ENSG00000253894, ENSG00000253917, ENSG00000253921, ENSG00000253966, ENSG00000253981, ENSG00000254002, ENSG00000254010, ENSG00000254027, ENSG00000254042, ENSG00000254080, ENSG00000254088, ENSG00000254105, ENSG00000254119, ENSG00000254131, ENSG00000254170,
ENSG00000254182, ENSG00000254183, ENSG00000254199, ENSG00000254233, ENSG00000254244, ENSG00000254247, ENSG00000254271, ENSG00000254274, ENSG00000254275, ENSG00000254279, ENSG00000254310, ENSG00000254333, ENSG00000254348, ENSG00000254363, ENSG00000254456, ENSG00000254481, ENSG00000254483, ENSG00000254497, ENSG00000254553, ENSG00000254554, ENSG00000254607, ENSG00000254610, ENSG00000254635, ENSG00000254670, ENSG00000254678,
ENSG00000254680, ENSG00000254692, ENSG00000254699, ENSG00000254719, ENSG00000254732, ENSG00000254762, ENSG00000254791, ENSG00000254792, ENSG00000254842, ENSG00000254854, ENSG00000254860, ENSG00000254893, ENSG00000254906, ENSG00000254929, ENSG00000254935, ENSG00000254973, ENSG00000254979, ENSG00000255022, ENSG00000255039, ENSG00000255045, ENSG00000255050, ENSG00000255052, ENSG00000255054, ENSG00000255073, ENSG00000255093,
ENSG00000255094, ENSG00000255104, ENSG00000255121, ENSG00000255136, ENSG00000255139, ENSG00000255145, ENSG00000255146, ENSG00000255159, ENSG00000255166, ENSG00000255182, ENSG00000255198, ENSG00000255200, ENSG00000255234, ENSG00000255236, ENSG00000255254, ENSG00000255267, ENSG00000255280, ENSG00000255292, ENSG00000255318, ENSG00000255326, ENSG00000255339, ENSG00000255356, ENSG00000255370, ENSG00000255400, ENSG00000255401,
ENSG00000255427, ENSG00000255432, ENSG00000255439, ENSG00000255443, ENSG00000255448, ENSG00000255502, ENSG00000255507, ENSG00000255508, ENSG00000255513, ENSG00000255517, ENSG00000255518, ENSG00000255533, ENSG00000255568, ENSG00000255595, ENSG00000255606, ENSG00000255641, ENSG00000255663, ENSG00000255666, ENSG00000255672, ENSG00000255703, ENSG00000255725, ENSG00000255730, ENSG00000255790, ENSG00000255819, ENSG00000255823,
ENSG00000255835, ENSG00000255864, ENSG00000255872, ENSG00000255885, ENSG00000255900, ENSG00000255909, ENSG00000255921, ENSG00000255958, ENSG00000255966, ENSG00000255968, ENSG00000255992, ENSG00000256007, ENSG00000256028, ENSG00000256035, ENSG00000256056, ENSG00000256073, ENSG00000256083, ENSG00000256098, ENSG00000256100, ENSG00000256155, ENSG00000256159, ENSG00000256164, ENSG00000256171, ENSG00000256196, ENSG00000256206,
ENSG00000256237, ENSG00000256248, ENSG00000256263, ENSG00000256372, ENSG00000256377, ENSG00000256378, ENSG00000256379, ENSG00000256385, ENSG00000256407, ENSG00000256424, ENSG00000256500, ENSG00000256514, ENSG00000256540, ENSG00000256566, ENSG00000256591, ENSG00000256594, ENSG00000256615, ENSG00000256632, ENSG00000256633, ENSG00000256646, ENSG00000256650, ENSG00000256720, ENSG00000256721, ENSG00000256725, ENSG00000256763,
ENSG00000256803, ENSG00000256817, ENSG00000256825, ENSG00000256826, ENSG00000256843, ENSG00000256861, ENSG00000256879, ENSG00000256906, ENSG00000256913, ENSG00000256925, ENSG00000256943, ENSG00000256950, ENSG00000256966, ENSG00000256972, ENSG00000256975, ENSG00000256982, ENSG00000256984, ENSG00000257052, ENSG00000257060, ENSG00000257065, ENSG00000257129, ENSG00000257135, ENSG00000257137, ENSG00000257155, ENSG00000257198,
ENSG00000257221, ENSG00000257237, ENSG00000257252, ENSG00000257254, ENSG00000257289, ENSG00000257303, ENSG00000257327, ENSG00000257341, ENSG00000257345, ENSG00000257379, ENSG00000257390, ENSG00000257404, ENSG00000257433, ENSG00000257444, ENSG00000257464, ENSG00000257477, ENSG00000257488, ENSG00000257489, ENSG00000257520, ENSG00000257523, ENSG00000257531, ENSG00000257545, ENSG00000257569, ENSG00000257599, ENSG00000257622,
ENSG00000257643, ENSG00000257649, ENSG00000257658, ENSG00000257668, ENSG00000257680, ENSG00000257681, ENSG00000257718, ENSG00000257730, ENSG00000257767, ENSG00000257800, ENSG00000257808, ENSG00000257818, ENSG00000257830, ENSG00000257839, ENSG00000257847, ENSG00000257852, ENSG00000257878, ENSG00000257896, ENSG00000257905, ENSG00000257912, ENSG00000257921, ENSG00000257935, ENSG00000257941, ENSG00000257954, ENSG00000258011,
ENSG00000258017, ENSG00000258048, ENSG00000258082, ENSG00000258101, ENSG00000258168, ENSG00000258179, ENSG00000258186, ENSG00000258224, ENSG00000258230, ENSG00000258253, ENSG00000258256, ENSG00000258285, ENSG00000258288, ENSG00000258304, ENSG00000258311, ENSG00000258325, ENSG00000258332, ENSG00000258352, ENSG00000258357, ENSG00000258376, ENSG00000258384, ENSG00000258404, ENSG00000258446, ENSG00000258457, ENSG00000258465,
ENSG00000258469, ENSG00000258474, ENSG00000258476, ENSG00000258491, ENSG00000258503, ENSG00000258504, ENSG00000258507, ENSG00000258529, ENSG00000258539, ENSG00000258569, ENSG00000258570, ENSG00000258590, ENSG00000258591, ENSG00000258595, ENSG00000258611, ENSG00000258620, ENSG00000258623, ENSG00000258633, ENSG00000258636, ENSG00000258653, ENSG00000258655, ENSG00000258656, ENSG00000258658, ENSG00000258665, ENSG00000258668,
ENSG00000258674, ENSG00000258677, ENSG00000258691, ENSG00000258694, ENSG00000258704, ENSG00000258711, ENSG00000258728, ENSG00000258741, ENSG00000258746, ENSG00000258748, ENSG00000258752, ENSG00000258754, ENSG00000258777, ENSG00000258790, ENSG00000258793, ENSG00000258802, ENSG00000258881, ENSG00000258915, ENSG00000258924, ENSG00000258930, ENSG00000258957, ENSG00000258982, ENSG00000258989, ENSG00000258999, ENSG00000259003,
ENSG00000259053, ENSG00000259054, ENSG00000259059, ENSG00000259060, ENSG00000259066, ENSG00000259068, ENSG00000259080, ENSG00000259088, ENSG00000259098, ENSG00000259115, ENSG00000259130, ENSG00000259132, ENSG00000259157, ENSG00000259160, ENSG00000259164, ENSG00000259171, ENSG00000259215, ENSG00000259235, ENSG00000259238, ENSG00000259242, ENSG00000259251, ENSG00000259265, ENSG00000259269, ENSG00000259273, ENSG00000259275,
ENSG00000259279, ENSG00000259288, ENSG00000259300, ENSG00000259316, ENSG00000259319, ENSG00000259337, ENSG00000259338, ENSG00000259342, ENSG00000259347, ENSG00000259349, ENSG00000259354, ENSG00000259357, ENSG00000259372, ENSG00000259375, ENSG00000259380, ENSG00000259409, ENSG00000259418, ENSG00000259424, ENSG00000259441, ENSG00000259450, ENSG00000259459, ENSG00000259466, ENSG00000259467, ENSG00000259474, ENSG00000259475,
ENSG00000259496, ENSG00000259498, ENSG00000259515, ENSG00000259522, ENSG00000259564, ENSG00000259577, ENSG00000259580, ENSG00000259592, ENSG00000259595, ENSG00000259603, ENSG00000259628, ENSG00000259630, ENSG00000259632, ENSG00000259641, ENSG00000259657, ENSG00000259669, ENSG00000259685, ENSG00000259687, ENSG00000259699, ENSG00000259700, ENSG00000259702, ENSG00000259703, ENSG00000259709, ENSG00000259712, ENSG00000259717,
ENSG00000259725, ENSG00000259753, ENSG00000259773, ENSG00000259774, ENSG00000259775, ENSG00000259784, ENSG00000259786, ENSG00000259788, ENSG00000259815, ENSG00000259826, ENSG00000259827, ENSG00000259843, ENSG00000259863, ENSG00000259867, ENSG00000259874, ENSG00000259910, ENSG00000259923, ENSG00000259925, ENSG00000259943, ENSG00000259953, ENSG00000259984, ENSG00000260000, ENSG00000260005, ENSG00000260007, ENSG00000260018,
ENSG00000260037, ENSG00000260057, ENSG00000260081, ENSG00000260093, ENSG00000260101, ENSG00000260103, ENSG00000260148, ENSG00000260156, ENSG00000260159, ENSG00000260170, ENSG00000260173, ENSG00000260209, ENSG00000260213, ENSG00000260219, ENSG00000260233, ENSG00000260249, ENSG00000260274, ENSG00000260281, ENSG00000260282, ENSG00000260285, ENSG00000260328, ENSG00000260338, ENSG00000260342, ENSG00000260352, ENSG00000260404,
ENSG00000260410, ENSG00000260411, ENSG00000260420, ENSG00000260430, ENSG00000260443, ENSG00000260450, ENSG00000260455, ENSG00000260475, ENSG00000260479, ENSG00000260488, ENSG00000260493, ENSG00000260498, ENSG00000260519, ENSG00000260526, ENSG00000260537, ENSG00000260565, ENSG00000260571, ENSG00000260572, ENSG00000260584, ENSG00000260608, ENSG00000260624, ENSG00000260641, ENSG00000260650, ENSG00000260657, ENSG00000260664,
ENSG00000260669, ENSG00000260702, ENSG00000260714, ENSG00000260729, ENSG00000260735, ENSG00000260742, ENSG00000260774, ENSG00000260776, ENSG00000260778, ENSG00000260782, ENSG00000260806, ENSG00000260828, ENSG00000260861, ENSG00000260874, ENSG00000260887, ENSG00000260892, ENSG00000260899, ENSG00000260909, ENSG00000260910, ENSG00000260923, ENSG00000260924, ENSG00000260927, ENSG00000260944, ENSG00000260976, ENSG00000260990,
ENSG00000260992, ENSG00000261002, ENSG00000261029, ENSG00000261047, ENSG00000261067, ENSG00000261071, ENSG00000261077, ENSG00000261130, ENSG00000261147, ENSG00000261190, ENSG00000261202, ENSG00000261220, ENSG00000261227, ENSG00000261242, ENSG00000261265, ENSG00000261348, ENSG00000261420, ENSG00000261423, ENSG00000261427, ENSG00000261431, ENSG00000261437, ENSG00000261439, ENSG00000261459, ENSG00000261471, ENSG00000261485,
ENSG00000261487, ENSG00000261514, ENSG00000261522, ENSG00000261553, ENSG00000261575, ENSG00000261582, ENSG00000261595, ENSG00000261606, ENSG00000261611, ENSG00000261717, ENSG00000261725, ENSG00000261759, ENSG00000261761, ENSG00000261779, ENSG00000261804, ENSG00000261821, ENSG00000261832, ENSG00000261884, ENSG00000261886, ENSG00000262000, ENSG00000262001, ENSG00000262097, ENSG00000262099, ENSG00000262222, ENSG00000262235,
ENSG00000262304, ENSG00000262481, ENSG00000262560, ENSG00000262583, ENSG00000262587, ENSG00000262633, ENSG00000262660, ENSG00000262670, ENSG00000262681, ENSG00000262691, ENSG00000262703, ENSG00000262708, ENSG00000262728, ENSG00000262879, ENSG00000262903, ENSG00000262962, ENSG00000263013, ENSG00000263017, ENSG00000263020, ENSG00000263063, ENSG00000263096, ENSG00000263125, ENSG00000263212, ENSG00000263219, ENSG00000263237,
ENSG00000263293, ENSG00000263300, ENSG00000263307, ENSG00000263312, ENSG00000263370, ENSG00000263453, ENSG00000263482, ENSG00000263585, ENSG00000263606, ENSG00000263620, ENSG00000263627, ENSG00000263682, ENSG00000263749, ENSG00000263788, ENSG00000263809, ENSG00000263873, ENSG00000263884, ENSG00000263917, ENSG00000263934, ENSG00000263963, ENSG00000264029, ENSG00000264057, ENSG00000264058, ENSG00000264070, ENSG00000264093,
ENSG00000264138, ENSG00000264148, ENSG00000264187, ENSG00000264289, ENSG00000264300, ENSG00000264345, ENSG00000264431, ENSG00000264443, ENSG00000264458, ENSG00000264488, ENSG00000264538, ENSG00000264545, ENSG00000264655, ENSG00000264668, ENSG00000264714, ENSG00000264772, ENSG00000264813, ENSG00000264834, ENSG00000264845, ENSG00000264914, ENSG00000264920, ENSG00000264970, ENSG00000265008, ENSG00000265028, ENSG00000265118,
ENSG00000265168, ENSG00000265179, ENSG00000265257, ENSG00000265342, ENSG00000265408, ENSG00000265428, ENSG00000265451, ENSG00000265460, ENSG00000265593, ENSG00000265758, ENSG00000265799, ENSG00000265818, ENSG00000265863, ENSG00000265888, ENSG00000265907, ENSG00000266013, ENSG00000266036, ENSG00000266086, ENSG00000266149, ENSG00000266153, ENSG00000266202, ENSG00000266208, ENSG00000266283, ENSG00000266302, ENSG00000266304,
ENSG00000266373, ENSG00000266441, ENSG00000266501, ENSG00000266527, ENSG00000266575, ENSG00000266604, ENSG00000266673, ENSG00000266728, ENSG00000266824, ENSG00000266844, ENSG00000266865, ENSG00000266891, ENSG00000266904, ENSG00000266923, ENSG00000266929, ENSG00000266933, ENSG00000266950, ENSG00000266955, ENSG00000266959, ENSG00000266969, ENSG00000266978, ENSG00000266988, ENSG00000267001, ENSG00000267002, ENSG00000267022,
ENSG00000267036, ENSG00000267047, ENSG00000267059, ENSG00000267082, ENSG00000267084, ENSG00000267110, ENSG00000267120, ENSG00000267121, ENSG00000267140, ENSG00000267144, ENSG00000267146, ENSG00000267147, ENSG00000267168, ENSG00000267174, ENSG00000267179, ENSG00000267185, ENSG00000267188, ENSG00000267228, ENSG00000267239, ENSG00000267241, ENSG00000267261, ENSG00000267264, ENSG00000267265, ENSG00000267268, ENSG00000267278,
ENSG00000267280, ENSG00000267282, ENSG00000267287, ENSG00000267299, ENSG00000267312, ENSG00000267314, ENSG00000267317, ENSG00000267321, ENSG00000267322, ENSG00000267325, ENSG00000267332, ENSG00000267334, ENSG00000267335, ENSG00000267340, ENSG00000267346, ENSG00000267370, ENSG00000267375, ENSG00000267383, ENSG00000267385, ENSG00000267395, ENSG00000267396, ENSG00000267416, ENSG00000267422, ENSG00000267432, ENSG00000267446,
ENSG00000267471, ENSG00000267475, ENSG00000267477, ENSG00000267484, ENSG00000267490, ENSG00000267512, ENSG00000267519, ENSG00000267530, ENSG00000267532, ENSG00000267533, ENSG00000267550, ENSG00000267552, ENSG00000267561, ENSG00000267570, ENSG00000267581, ENSG00000267582, ENSG00000267595, ENSG00000267597, ENSG00000267598, ENSG00000267653, ENSG00000267654, ENSG00000267658, ENSG00000267661, ENSG00000267676, ENSG00000267699,
ENSG00000267737, ENSG00000267740, ENSG00000267750, ENSG00000267751, ENSG00000267760, ENSG00000267764, ENSG00000267827, ENSG00000267852, ENSG00000267858, ENSG00000267881, ENSG00000267905, ENSG00000267952, ENSG00000267980, ENSG00000267986, ENSG00000267990, ENSG00000268061, ENSG00000268107, ENSG00000268133, ENSG00000268157, ENSG00000268163, ENSG00000268173, ENSG00000268186, ENSG00000268230, ENSG00000268266, ENSG00000268267,
ENSG00000268279, ENSG00000268364, ENSG00000268400, ENSG00000268465, ENSG00000268564, ENSG00000268614, ENSG00000268620, ENSG00000268643, ENSG00000268729, ENSG00000268744, ENSG00000268750, ENSG00000268784, ENSG00000268790, ENSG00000268797, ENSG00000268849, ENSG00000268858, ENSG00000268870, ENSG00000268889, ENSG00000269014, ENSG00000269019, ENSG00000269026, ENSG00000269038, ENSG00000269054, ENSG00000269082, ENSG00000269110,
ENSG00000269118, ENSG00000269139, ENSG00000269145, ENSG00000269172, ENSG00000269242, ENSG00000269243, ENSG00000269303, ENSG00000269307, ENSG00000269352, ENSG00000269388, ENSG00000269403, ENSG00000269473, ENSG00000269476, ENSG00000269514, ENSG00000269516, ENSG00000269533, ENSG00000269546, ENSG00000269590, ENSG00000269646, ENSG00000269680, ENSG00000269711, ENSG00000269721, ENSG00000269749, ENSG00000269859, ENSG00000269907,
ENSG00000269921, ENSG00000269939, ENSG00000269954, ENSG00000269961, ENSG00000269966, ENSG00000269968, ENSG00000270024, ENSG00000270069, ENSG00000270084, ENSG00000270110, ENSG00000270136, ENSG00000270149, ENSG00000270177, ENSG00000270255, ENSG00000270269, ENSG00000270299, ENSG00000270316, ENSG00000270330, ENSG00000270332, ENSG00000270342, ENSG00000270344, ENSG00000270354, ENSG00000270381, ENSG00000270382, ENSG00000270409,
ENSG00000270411, ENSG00000270412, ENSG00000270419, ENSG00000270435, ENSG00000270495, ENSG00000270500, ENSG00000270504, ENSG00000270542, ENSG00000270549, ENSG00000270555, ENSG00000270558, ENSG00000270562, ENSG00000270578, ENSG00000270604, ENSG00000270607, ENSG00000270623, ENSG00000270673, ENSG00000270682, ENSG00000270685, ENSG00000270688, ENSG00000270695, ENSG00000270705, ENSG00000270711, ENSG00000270754, ENSG00000270761,
ENSG00000270775, ENSG00000270811, ENSG00000270868, ENSG00000270876, ENSG00000270889, ENSG00000270891, ENSG00000270929, ENSG00000270954, ENSG00000270982, ENSG00000270997, ENSG00000271002, ENSG00000271022, ENSG00000271040, ENSG00000271048, ENSG00000271064, ENSG00000271086, ENSG00000271099, ENSG00000271119, ENSG00000271180, ENSG00000271190, ENSG00000271192, ENSG00000271196, ENSG00000271200, ENSG00000271216, ENSG00000271238,
ENSG00000271253, ENSG00000271267, ENSG00000271284, ENSG00000271335, ENSG00000271355, ENSG00000271361, ENSG00000271380, ENSG00000271430, ENSG00000271443, ENSG00000271474, ENSG00000271483, ENSG00000271490, ENSG00000271495, ENSG00000271500, ENSG00000271509, ENSG00000271526, ENSG00000271538, ENSG00000271543, ENSG00000271576, ENSG00000271612, ENSG00000271616, ENSG00000271680, ENSG00000271714, ENSG00000271741, ENSG00000271784,
ENSG00000271849, ENSG00000271853, ENSG00000271855, ENSG00000271857, ENSG00000271874, ENSG00000271880, ENSG00000271888, ENSG00000271918, ENSG00000271938, ENSG00000271943, ENSG00000271949, ENSG00000271980, ENSG00000271991, ENSG00000272057, ENSG00000272081, ENSG00000272086, ENSG00000272104, ENSG00000272135, ENSG00000272139, ENSG00000272145, ENSG00000272146, ENSG00000272162, ENSG00000272170, ENSG00000272172, ENSG00000272192,
ENSG00000272195, ENSG00000272205, ENSG00000272250, ENSG00000272259, ENSG00000272273, ENSG00000272277, ENSG00000272282, ENSG00000272297, ENSG00000272383, ENSG00000272384, ENSG00000272410, ENSG00000272438, ENSG00000272446, ENSG00000272455, ENSG00000272459, ENSG00000272476, ENSG00000272502, ENSG00000272508, ENSG00000272523, ENSG00000272524, ENSG00000272525, ENSG00000272556, ENSG00000272562, ENSG00000272617, ENSG00000272645,
ENSG00000272647, ENSG00000272657, ENSG00000272662, ENSG00000272663, ENSG00000272677, ENSG00000272692, ENSG00000272693, ENSG00000272710, ENSG00000272721, ENSG00000272734, ENSG00000272741, ENSG00000272752, ENSG00000272762, ENSG00000272772, ENSG00000272822, ENSG00000272834, ENSG00000272853, ENSG00000272869, ENSG00000272888, ENSG00000272894, ENSG00000272896, ENSG00000272911, ENSG00000272916, ENSG00000272921, ENSG00000272931,
ENSG00000272933, ENSG00000272967, ENSG00000272969, ENSG00000272980, ENSG00000272994, ENSG00000273004, ENSG00000273015, ENSG00000273025, ENSG00000273030, ENSG00000273047, ENSG00000273049, ENSG00000273062, ENSG00000273084, ENSG00000273106, ENSG00000273129, ENSG00000273137, ENSG00000273154, ENSG00000273155, ENSG00000273167, ENSG00000273171, ENSG00000273179, ENSG00000273184, ENSG00000273189, ENSG00000273217, ENSG00000273249,
ENSG00000273269, ENSG00000273270, ENSG00000273272, ENSG00000273297, ENSG00000273299, ENSG00000273331, ENSG00000273341, ENSG00000273345, ENSG00000273432, ENSG00000273472, ENSG00000273537, ENSG00000273571, ENSG00000273596, ENSG00000273654, ENSG00000273658, ENSG00000273674, ENSG00000273677, ENSG00000273720, ENSG00000273724, ENSG00000273734, ENSG00000273767, ENSG00000273784, ENSG00000273796, ENSG00000273812, ENSG00000273870,
ENSG00000273872, ENSG00000273903, ENSG00000273942, ENSG00000273961, ENSG00000274020, ENSG00000274086, ENSG00000274150, ENSG00000274173, ENSG00000274256, ENSG00000274259, ENSG00000274269, ENSG00000274293, ENSG00000274322, ENSG00000274381, ENSG00000274396, ENSG00000274414, ENSG00000274430, ENSG00000274491, ENSG00000274500, ENSG00000274541, ENSG00000274547, ENSG00000274551, ENSG00000274562, ENSG00000274579, ENSG00000274605,
ENSG00000274691, ENSG00000274717, ENSG00000274721, ENSG00000274740, ENSG00000274755, ENSG00000274760, ENSG00000274798, ENSG00000274817, ENSG00000274823, ENSG00000274832, ENSG00000274864, ENSG00000274874, ENSG00000274884, ENSG00000274915, ENSG00000274922, ENSG00000274934, ENSG00000274949, ENSG00000274977, ENSG00000275038, ENSG00000275069, ENSG00000275103, ENSG00000275130, ENSG00000275134, ENSG00000275157, ENSG00000275161,
ENSG00000275163, ENSG00000275198, ENSG00000275294, ENSG00000275372, ENSG00000275386, ENSG00000275406, ENSG00000275559, ENSG00000275625, ENSG00000275630, ENSG00000275645, ENSG00000275646, ENSG00000275674, ENSG00000275675, ENSG00000275693, ENSG00000275725, ENSG00000275784, ENSG00000275827, ENSG00000275908, ENSG00000275944, ENSG00000275948, ENSG00000276087, ENSG00000276089, ENSG00000276107, ENSG00000276116, ENSG00000276141,
ENSG00000276156, ENSG00000276206, ENSG00000276208, ENSG00000276210, ENSG00000276302, ENSG00000276332, ENSG00000276362, ENSG00000276386, ENSG00000276397, ENSG00000276398, ENSG00000276418, ENSG00000276470, ENSG00000276528, ENSG00000276535, ENSG00000276569, ENSG00000276609, ENSG00000276664, ENSG00000276678, ENSG00000276685, ENSG00000276690, ENSG00000276718, ENSG00000276771, ENSG00000276784, ENSG00000276805, ENSG00000276873,
ENSG00000276892, ENSG00000276958, ENSG00000276991, ENSG00000277013, ENSG00000277035, ENSG00000277040, ENSG00000277072, ENSG00000277108, ENSG00000277112, ENSG00000277129, ENSG00000277142, ENSG00000277192, ENSG00000277269, ENSG00000277324, ENSG00000277408, ENSG00000277413, ENSG00000277427, ENSG00000277444, ENSG00000277460, ENSG00000277466, ENSG00000277469, ENSG00000277496, ENSG00000277502, ENSG00000277509, ENSG00000277511,
ENSG00000277524, ENSG00000277583, ENSG00000277599, ENSG00000277602, ENSG00000277653, ENSG00000277708, ENSG00000277718, ENSG00000277737, ENSG00000277782, ENSG00000277828, ENSG00000277830, ENSG00000277831, ENSG00000277922, ENSG00000277981, ENSG00000277986, ENSG00000278013, ENSG00000278039, ENSG00000278041, ENSG00000278050, ENSG00000278077, ENSG00000278083, ENSG00000278144, ENSG00000278206, ENSG00000278217, ENSG00000278234,
ENSG00000278324, ENSG00000278330, ENSG00000278337, ENSG00000278388, ENSG00000278400, ENSG00000278404, ENSG00000278498, ENSG00000278513, ENSG00000278593, ENSG00000278621, ENSG00000278708, ENSG00000278745, ENSG00000278773, ENSG00000278778, ENSG00000278802, ENSG00000278822, ENSG00000278863, ENSG00000278864, ENSG00000278865, ENSG00000278876, ENSG00000278888, ENSG00000278893, ENSG00000278901, ENSG00000278905, ENSG00000278915

Factor: SMC3 (structural maintenance of chromosomes 3)
